ARHGEF9 (Homo sapiens): relations recorded in curated interaction databases

ARHGEF9 interacts with ARHGEF28 (IntAct/BioGRID) [PMID 32203420]; ARHGEF6 (IntAct/BioGRID) [PMID 32203420]; BCL6 (IntAct/BioGRID) [PMID 27107012]; CCNT1 (BioGRID) [PMID 32203420]; CDC42 (BioGRID) [PMID 32203420]; CFTR (IntAct) [PMID 35156780]; CPVL (IntAct/BioGRID) [PMID 32203420]; CRAMP1 (IntAct) [PMID 32203420]; ESR1 (IntAct/BioGRID) [PMID 31527615]; FAM90A1 (IntAct/BioGRID) [PMID 32296183]; FANCL (IntAct) [PMID 32296183]; GPHN (IntAct/BioGRID/HPRD) [PMID 10607391, 32203420]; HNRNPL (BioGRID) [PMID 28611215]; IHO1 (IntAct/BioGRID) [PMID 27107012]; JPT2 (BioGRID) [PMID 32203420]; KAT5 (IntAct) [PMID 32814053]; KHDRBS1 (BioGRID) [PMID 22745667]; LMO3 (IntAct) [PMID 32814053]; MGA (BioGRID) [PMID 32203420]; NPM1 (IntAct/BioGRID) [PMID 30021884]; NSRP1 (BioGRID) [PMID 32203420]; PLEKHA5 (IntAct/BioGRID) [PMID 20936779]; PSMB5 (IntAct/BioGRID) [PMID 32203420]; RARA (BioGRID) [PMID 30021884]; SETDB1 (IntAct) [PMID 32814053].
ARHGEF9 interacts with SMURF1 (BioGRID/HPRD) [PMID 18208356]; TBC1D22B (IntAct/BioGRID) [PMID 32296183]; TFIP11 (IntAct/BioGRID) [PMID 27107012]; TPX2 (BioGRID) [PMID 32203420]; TRIM67 (BioGRID) [PMID 36215168]; TSGA10IP (IntAct/BioGRID) [PMID 32296183]; VEZF1 (IntAct) [PMID 32296183]; YWHAG (IntAct) [PMID 32814053]; ZNF410 (IntAct) [PMID 32296183].